microRNA set: myristoyl-[acyl-carrier-protein] hydrolase activity
Species: Homo sapiens
Database: miEAA, miRPathDB GO Molecular function mature

microRNAs (1):
hsa-miR-331-3p
